Abnormal alpha granules
Homo sapiens, Human Phenotype Ontology gene annotations

Defective structure, size or content of alpha granules, platelet organelles that contain several growth factors destined for release during platelet activation at sites of vessel wall injury.

Identifier: HP:0012483
Parent terms: is a Abnormal platelet granules
Child terms with annotated genes: Abnormal alpha granule content (1); Abnormal number of alpha granules (4)

Genes with this phenotype in their diseases (2):
- VIPAS39 (VPS33B interacting protein, apical-basolateral polarity regulator, spe-39 homolog): Arthrogryposis-renal dysfunction-cholestasis syndrome (ORPHA:2697, frequent)
- VPS33B (VPS33B late endosome and lysosome associated): Arthrogryposis-renal dysfunction-cholestasis syndrome (ORPHA:2697, frequent)

Further genes annotated to more specific terms (5):
- GATA1 (GATA binding protein 1)
- NBEAL2 (neurobeachin like 2)
- GFI1B (growth factor independent 1B transcriptional repressor)
- IKZF5 (IKAROS family zinc finger 5)
- RUNX1 (RUNX family transcription factor 1)
